Relations of Homo sapiens RARG in MSigDB transcription factor motif sets, through Pathway Commons

RARG has its expression controlled by AHR; DBP; FOXA2; FOXD1; FOXF2; GATA1; GTF2A1; GTF2A2; IRF1; KAT2B; LEF1; LMO2; MAFG; MAZ; MECOM; MYB; MYC; NFE2L1; NFE2L2; NR1H3; NR1H4; PAX4; SP1; SREBF1; TCF3.
RARG has its expression controlled by TEAD1; TFAP2A; TFAP2C; VDR; ZBTB18; ZIC2.